Organism: Homo sapiens
Source: Harmonizome dataset GeneRIF Biological Term Annotations
Set type: biological term
Association: gene-biological term associations from literature-supported statements describing functions of genes
Measurement: association by literature curation

Genes (48):
- ACE (angiotensin I converting enzyme)
- ACE2 (angiotensin converting enzyme 2)
- AGTRAP (angiotensin II receptor associated protein)
- APOA1 (apolipoprotein A1)
- APP (amyloid beta precursor protein)
- AQP1 (aquaporin 1 (Colton blood group))
- AQP4 (aquaporin 4)
- C1QC (complement C1q C chain)
- C3 (complement C3)
- CD163 (CD163 molecule)
- CD58 (CD58 molecule)
- CD6 (CD6 molecule)
- CHI3L1 (chitinase 3 like 1)
- CHIA (chitinase acidic)
- CHIT1 (chitinase 1)
- CXCL13 (C-X-C motif chemokine ligand 13)
- CYP27B1 (cytochrome P450 family 27 subfamily B member 1)
- CYP7A1 (cytochrome P450 family 7 subfamily A member 1)
- GFAP (glial fibrillary acidic protein)
- GPC5 (glypican 5)
- HLA-DPB1 (major histocompatibility complex, class II, DP beta 1)
- HLA-DQA1 (major histocompatibility complex, class II, DQ alpha 1)
- HLA-DQB1 (major histocompatibility complex, class II, DQ beta 1)
- HLA-DRB1 (major histocompatibility complex, class II, DR beta 1)
- HMGB1 (high mobility group box 1)
- HP (haptoglobin)
- IFI30 (IFI30 lysosomal thiol reductase)
- IFNA1 (interferon alpha 1)
- IL17A (interleukin 17A)
- IL17F (interleukin 17F)
- IL1B (interleukin 1 beta)
- IL21 (interleukin 21)
- IL22 (interleukin 22)
- IL6 (interleukin 6)
- IL7R (interleukin 7 receptor)
- MMP2 (matrix metallopeptidase 2)
- MMP9 (matrix metallopeptidase 9)
- MOG (myelin oligodendrocyte glycoprotein)
- NEWENTRY
- OPA1 (OPA1 mitochondrial dynamin like GTPase)
- PDCD1 (programmed cell death 1)
- PTPN22 (protein tyrosine phosphatase non-receptor type 22)
- PTX3 (pentraxin 3)
- SAA1 (serum amyloid A1)
- SLC1A2 (solute carrier family 1 member 2)
- SPP1 (secreted phosphoprotein 1)
- TNFRSF1A (TNF receptor superfamily member 1A)
- TNFSF13B (TNF superfamily member 13b)

Set: neuromyelitis
